Organism: Homo sapiens
Source: Harmonizome dataset GO Biological Process Annotations 2023
Set type: biological process
Association: gene-biological process associations from curated gene annotations
Measurement: association by literature curation

Genes (12):
- ANXA3 (annexin A3)
- DNASE1 (deoxyribonuclease 1)
- DNASE1L3 (deoxyribonuclease 1L3)
- FCER1G (Fc epsilon receptor Ig)
- LILRA2 (leukocyte immunoglobulin like receptor A2)
- STXBP2 (syntaxin binding protein 2)
- STXBP3 (syntaxin binding protein 3)
- SYK (spleen associated tyrosine kinase)
- TYROBP (transmembrane immune signaling adaptor TYROBP)
- VAMP2 (vesicle associated membrane protein 2)
- VAMP7 (vesicle associated membrane protein 7)
- VAMP8 (vesicle associated membrane protein 8)

Gene list: neutrophil activation involved in immune response
The change in morphology and behavior of a neutrophil resulting from exposure to a cytokine, chemokine, cellular ligand, or soluble factor, leading to the initiation or perpetuation of an immune response. (Gene Ontology, GO_0002283)
Link: http://amigo.geneontology.org/amigo/term/GO_0002283
